Organism: Danio rerio
Source: Gene Ontology annotations
Aspect: biological process
Evidence codes: IDA direct assay; IEP expression pattern; IGI genetic interaction; IMP mutant phenotype

Genes annotated directly (16):
- per2 (period circadian clock 2): acts upstream of or within, IDA PMID:14986634; IEP PMID:15869567; IDA PMID:16000406; IDA PMID:16176122; 4 more
- per1b (period circadian clock 1b): acts upstream of or within, IEP PMID:15024110; IDA PMID:16176122; IDA PMID:18800057
- opn1lw1 (opsin 1 (cone pigments), long-wave-sensitive, 1): acts upstream of or within, IDA PMID:18687681
- hdc (histidine decarboxylase): acts upstream of or within, IMP PMID:21885652
- gal (galanin and GMAP prepropeptide): acts upstream of or within, IGI with prok2 PMID:28648499
- bmal2 (basic helix-loop-helix ARNT like 2): acts upstream of or within, IGI with ZFIN:ZDB-MRPHLNO-050420-2, ZFIN:ZDB-MRPHLNO-050420-3, ZFIN:ZDB-MRPHLNO-050420-4, ZFIN:ZDB-MRPHLNO-050420-5 PMID:15657039
- bmal1a (basic helix-loop-helix ARNT like 1a): acts upstream of or within, IGI with ZFIN:ZDB-MRPHLNO-050119-4, ZFIN:ZDB-MRPHLNO-050420-3, ZFIN:ZDB-MRPHLNO-050420-4, ZFIN:ZDB-MRPHLNO-050420-5 PMID:15657039
- clocka (clock circadian regulator a): acts upstream of or within, IGI with ZFIN:ZDB-MRPHLNO-050119-4, ZFIN:ZDB-MRPHLNO-050420-2, ZFIN:ZDB-MRPHLNO-050420-4, ZFIN:ZDB-MRPHLNO-050420-5 PMID:15657039; IDA PMID:16176122
- cry3a (cryptochrome circadian regulator 3a): acts upstream of or within, IDA PMID:16176122
- prok2 (prokineticin 2): acts upstream of or within, IGI with prokr1b PMID:28648499; IGI with gal PMID:28648499; IMP PMID:28648499
- clockb (clock circadian regulator b): acts upstream of or within, IGI with ZFIN:ZDB-MRPHLNO-050119-4, ZFIN:ZDB-MRPHLNO-050420-2, ZFIN:ZDB-MRPHLNO-050420-3, ZFIN:ZDB-MRPHLNO-050420-4 PMID:15657039
- cry1a (cryptochrome circadian regulator 1a): acts upstream of or within, IDA PMID:16000406; IDA PMID:17785416; IDA PMID:18800057; IDA PMID:19652538
- lhx2b (LIM homeobox 2b): acts upstream of or within, IMP PMID:23238723
- npas2 (neuronal PAS domain protein 2): acts upstream of or within, IGI with ZFIN:ZDB-MRPHLNO-050119-4, ZFIN:ZDB-MRPHLNO-050420-2, ZFIN:ZDB-MRPHLNO-050420-3, ZFIN:ZDB-MRPHLNO-050420-5 PMID:15657039
- lsm7 (LSM7 homolog, U6 small nuclear RNA and mRNA degradation associated): acts upstream of or within, IMP PMID:35047835
- wee1 (WEE1 G2 checkpoint kinase): acts upstream of or within, IDA PMID:16000406

Further genes annotated to more specific terms (80):
atp5if1a atp6v0e1 aurkb bhlhe22 bmal1b cabp1a cabp2a cabp2b cabp4 cabp5a casp9 chd7 cops9 cpdp cry3b cul4a cyp20a1 dagla ddb2 dtl ercc5 ercc6 eys fbxl3l gnat2
gnb5a grk7a grm6b ift88 il7r ipo13b lamc1 mapk14a mapk14b med11 mettl3 opn1lw2 opn1mw1 opn1mw2 opn1mw3 opn1mw4 opn1sw2 opn4.1 opn4a opn7a opn7b opn7d panx1b pcare1 pcdh15b
per1a per3 perp poc1b poc5 pold3 polh primpol psen1 rcvrn3 rho rhol sf3b4 shank3b si:ch1073-390k14.1 si:ch73-167i17.6 slc16a2 sox2 stra6l synj1 tefa tefb tmtopsb tp53 trnt1
ush2a uvssa vps18 wfs1a wfs1b

GO term: response to light stimulus
Any process that results in a change in state or activity of a cell or an organism (in terms of movement, secretion, enzyme production, gene expression, etc.) as a result of a light stimulus, electromagnetic radiation of wavelengths classified as infrared, visible or ultraviolet light.
Identifier: GO:0009416
Parent terms: is a response to radiation
Child terms with annotated genes: visual behavior (23); response to UV (19); detection of light stimulus (32); response to blue light (1); response to red or far red light (1); photoperiodism (14); photoresponse recovery (2); phototaxis (1); cellular response to light stimulus (22)
